Organism: Danio rerio
Source: Gene Ontology annotations
Aspect: molecular function
Evidence codes: IEA electronic annotation

Genes annotated directly (1):
- tat (tyrosine aminotransferase): enables, IEA

GO term: L-tyrosine:2-oxoglutarate transaminase activity
Catalysis of the reaction: L-tyrosine + 2-oxoglutarate = 3-(4-hydroxyphenyl)pyruvate + L-glutamate.
Identifier: GO:0004838
Synonyms: L-tyrosine-2-oxoglutarate transaminase activity; L-tyrosine:2-oxoglutarate aminotransferase activity
Parent terms: is a aromatic-amino-acid:2-oxoglutarate transaminase activity
